Gene list: Ganglioside GT1c (d18:0/18:1(11Z))
Species: Homo sapiens
Database: Harmonizome dataset HMDB Metabolites of Enzymes
Link: http://www.hmdb.ca/metabolites/HMDB11996
Set type: metabolite
Association: protein-metabolite associations by manual literature curation
Measurement: association by literature curation

Genes (39):
- B3GALT5 (beta-1,3-galactosyltransferase 5)
- B3GNT5 (UDP-GlcNAc:betaGal beta-1,3-N-acetylglucosaminyltransferase 5)
- CD1A (CD1a molecule)
- CD1B (CD1b molecule)
- CD1C (CD1c molecule)
- CD1D (CD1d molecule)
- CD1E (CD1e molecule)
- CPTP (ceramide-1-phosphate transfer protein)
- GBA2 (glucosylceramidase beta 2)
- GBGT1 (globoside alpha-1,3-N-acetylgalactosaminyltransferase 1 (FORS blood group))
- GLTP (glycolipid transfer protein)
- GLTPD2 (glycolipid transfer protein domain containing 2)
- GM2A (ganglioside GM2 activator)
- GPAA1 (glycosylphosphatidylinositol anchor attachment 1)
- LBP (lipopolysaccharide binding protein)
- NPC2 (NPC intracellular cholesterol transporter 2)
- PIGA (phosphatidylinositol glycan anchor biosynthesis class A)
- PIGB (phosphatidylinositol glycan anchor biosynthesis class B)
- PIGC (phosphatidylinositol glycan anchor biosynthesis class C)
- PIGF (phosphatidylinositol glycan anchor biosynthesis class F)
- PIGG (phosphatidylinositol glycan anchor biosynthesis class G (EMM blood group))
- PIGH (phosphatidylinositol glycan anchor biosynthesis class H)
- PIGK (phosphatidylinositol glycan anchor biosynthesis class K)
- PIGL (phosphatidylinositol glycan anchor biosynthesis class L)
- PIGM (phosphatidylinositol glycan anchor biosynthesis class M)
- PIGN (phosphatidylinositol glycan anchor biosynthesis class N)
- PIGO (phosphatidylinositol glycan anchor biosynthesis class O)
- PIGP (phosphatidylinositol glycan anchor biosynthesis class P)
- PIGQ (phosphatidylinositol glycan anchor biosynthesis class Q)
- PIGS (phosphatidylinositol glycan anchor biosynthesis class S)
- PIGT (phosphatidylinositol glycan anchor biosynthesis class T)
- PIGU (phosphatidylinositol glycan anchor biosynthesis class U)
- PIGV (phosphatidylinositol glycan anchor biosynthesis class V)
- PIGW (phosphatidylinositol glycan anchor biosynthesis class W)
- PIGX (phosphatidylinositol glycan anchor biosynthesis class X)
- PIGY (phosphatidylinositol glycan anchor biosynthesis class Y)
- PIGZ (phosphatidylinositol glycan anchor biosynthesis class Z (Gwada blood group))
- PLEKHA8 (pleckstrin homology domain containing A8)
- PLEKHA8P1 (pleckstrin homology domain containing A8 pseudogene 1)
